RPL35 (Homo sapiens): relations recorded in curated interaction databases

RPL35 interacts with AAR2 (BioGRID) [PMID 28515276]; AATF (BioGRID) [PMID 33961781]; ABT1 (BioGRID) [PMID 33961781]; ACE2 (BioGRID) [PMID 36057605]; ACTB (IntAct) [PMID 27184079]; ACTN2 (IntAct/BioGRID) [PMID 21988832]; ADH4 (BioGRID) [PMID 21988832]; AGO1 (IntAct) [PMID 17932509]; AGO2 (IntAct) [PMID 17932509]; AGO4 (IntAct/BioGRID) [PMID 19167051]; AGR2 (BioGRID) [PMID 30575818]; AKAP17A (BioGRID) [PMID 33961781]; ANLN (BioGRID) [PMID 31586073]; API5 (BioGRID) [PMID 27684187]; APOBEC3F (BioGRID) [PMID 33961781]; ARHGEF2 (BioGRID) [PMID 35271311]; ARPC1B (BioGRID) [PMID 36380368]; ARRB2 (IntAct/BioGRID) [PMID 17620599]; ATG13 (BioGRID) [PMID 35271311]; ATP1B3 (BioGRID) [PMID 26344197]; AURKB (BioGRID) [PMID 31586073]; BAP1 (BioGRID) [PMID 35446349]; BIRC3 (BioGRID) [PMID 30948266]; BMS1 (BioGRID) [PMID 33961781]; BOP1 (BioGRID) [PMID 33961781].
RPL35 interacts with BRCA1 (BioGRID) [PMID 26831064]; BRD4 (BioGRID) [PMID 31239290]; BTF3 (BioGRID) [PMID 33644029]; C10orf120 (IntAct/BioGRID) [PMID 30021884]; C7orf50 (BioGRID) [PMID 33961781]; CAND1 (IntAct/BioGRID) [PMID 21145461]; CAPRIN1 (BioGRID) [PMID 35271311]; CAPZB (BioGRID) [PMID 35271311]; CBFB (IntAct) [PMID 20195357]; CCAT1 (BioGRID) [PMID 34431227]; CCDC137 (BioGRID) [PMID 33961781]; CCNF (BioGRID) [PMID 36114006]; CD81 (BioGRID) [PMID 23463506]; CDC42BPB (IntAct) [PMID 17353931]; CDK2 (BioGRID) [PMID 21319273]; CDK7 (BioGRID) [PMID 36042349]; CDKN1A (BioGRID) [PMID 21988832]; CEBPZ (BioGRID) [PMID 33961781]; CEP250 (BioGRID) [PMID 23443559]; CFAP47 (IntAct/BioGRID) [PMID 30021884]; CFTR (IntAct) [PMID 29924966]; CHD3 (BioGRID) [PMID 28977666]; CHD4 (BioGRID) [PMID 28977666]; CHERP (BioGRID) [PMID 33961781]; CHMP4B (BioGRID) [PMID 31586073].
RPL35 interacts with CHMP4C (BioGRID) [PMID 31586073]; CIT (BioGRID) [PMID 31586073]; CLIC2 (BioGRID) [PMID 33961781]; CLUAP1 (BioGRID) [PMID 29615496]; CMTR1 (BioGRID) [PMID 30320910]; CNBP (IntAct) [PMID 17353931]; COP1 (BioGRID) [PMID 37689310]; COPS5 (IntAct/BioGRID) [PMID 21145461]; COX15 (IntAct/BioGRID) [PMID 29128334]; CRBN (BioGRID) [PMID 26990986]; CREBBP (BioGRID) [PMID 28680062]; CTBP1 (IntAct) [PMID 31041561]; CTCF (BioGRID) [PMID 33961781, 35271311]; CUL1 (IntAct/BioGRID) [PMID 21145461]; CUL3 (IntAct/BioGRID) [PMID 21145461, 35563538]; CUL4B (IntAct/BioGRID) [PMID 21145461]; CUL5 (IntAct/BioGRID) [PMID 21145461]; CUL7 (BioGRID) [PMID 24711643]; CYLD (BioGRID) [PMID 27591049]; DAP3 (BioGRID) [PMID 33961781]; DCAF1 (BioGRID) [PMID 33961781]; DDRGK1 (BioGRID) [PMID 32807901]; DDX10 (BioGRID) [PMID 33961781]; DDX18 (BioGRID) [PMID 24981860, 33961781]; DDX21 (BioGRID) [PMID 35271311].
RPL35 interacts with DDX24 (BioGRID) [PMID 33961781]; DDX27 (BioGRID) [PMID 33961781]; DDX31 (BioGRID) [PMID 33961781]; DDX50 (BioGRID) [PMID 33961781]; DDX54 (BioGRID) [PMID 33961781]; DDX56 (BioGRID) [PMID 33961781]; DDX6 (IntAct/BioGRID) [PMID 26184334, 35271311]; DHX30 (BioGRID) [PMID 33961781]; DKC1 (BioGRID) [PMID 33961781]; DNAJC2 (BioGRID) [PMID 35271311]; DOT1L (BioGRID) [PMID 35850772]; DRG1 (BioGRID) [PMID 35271311]; DUX4 (IntAct/BioGRID) [PMID 26816005]; ECT2 (BioGRID) [PMID 31586073]; EFTUD2 (BioGRID) [PMID 28515276]; EIF1B (IntAct) [PMID 17353931]; EIF2S3 (BioGRID) [PMID 35271311]; EIF3CL (BioGRID) [PMID 22863883]; EIF3D (BioGRID) [PMID 22863883]; EIF5 (BioGRID) [PMID 35271311]; ENY2 (BioGRID) [PMID 35271311]; EPB41L5 (BioGRID) [PMID 33961781]; ESR2 (BioGRID) [PMID 29509190]; EZH2 (BioGRID) [PMID 36517590]; FAM111A (BioGRID) [PMID 33961781].
RPL35 interacts with FANCD2 (BioGRID) [PMID 31180492]; FAU (IntAct) [PMID 25901680, 29143818]; FBP1 (BioGRID) [PMID 32041737]; FBXW7 (BioGRID) [PMID 33658012]; FCF1 (BioGRID) [PMID 33961781]; FHIP2A (IntAct) [PMID 34882091]; FN1 (IntAct/BioGRID) [PMID 19738201]; FOLR1 (BioGRID) [PMID 34185411]; FTL (BioGRID) [PMID 33961781]; FTSJ3 (BioGRID) [PMID 33961781]; FZR1 (BioGRID) [PMID 33306668]; G3BP1 (BioGRID) [PMID 22863883, 35271311]; G3BP2 (IntAct/BioGRID) [PMID 34901782, 35271311]; GABRA1 (BioGRID) [PMID 36030824]; GADD45GIP1 (BioGRID) [PMID 33961781]; GAR1 (BioGRID) [PMID 33961781]; GBF1 (BioGRID) [PMID 31519766]; GLYR1 (BioGRID) [PMID 33961781]; GNL2 (BioGRID) [PMID 24981860, 33961781, 35271311]; GPATCH4 (BioGRID) [PMID 33961781]; GRB7 (IntAct/BioGRID) [PMID 31980649]; GSPT1 (BioGRID) [PMID 35271311]; GTPBP4 (BioGRID) [PMID 33961781]; H1-10 (BioGRID) [PMID 24981860]; H1-2 (BioGRID) [PMID 24981860].
RPL35 interacts with H2AC11 (BioGRID) [PMID 24981860, 33961781]; H2AC13 (BioGRID) [PMID 24981860, 33961781]; H2AC15 (BioGRID) [PMID 24981860, 33961781]; H2AC16 (BioGRID) [PMID 24981860, 33961781]; H2AC17 (BioGRID) [PMID 24981860, 33961781]; H2AC21 (BioGRID) [PMID 33961781]; H2BC5 (BioGRID) [PMID 24981860]; H3C1 (BioGRID) [PMID 26527279]; H3C10 (BioGRID) [PMID 26527279]; H3C11 (BioGRID) [PMID 26527279]; H3C12 (BioGRID) [PMID 26527279]; H3C2 (BioGRID) [PMID 26527279]; H3C3 (BioGRID) [PMID 26527279]; H3C4 (BioGRID) [PMID 26527279]; H3C6 (BioGRID) [PMID 26527279]; H3C7 (BioGRID) [PMID 26527279]; H3C8 (BioGRID) [PMID 26527279]; H4C1 (BioGRID) [PMID 30804502]; H4C11 (BioGRID) [PMID 30804502]; H4C12 (BioGRID) [PMID 30804502]; H4C13 (BioGRID) [PMID 30804502]; H4C14 (BioGRID) [PMID 30804502]; H4C15 (BioGRID) [PMID 30804502]; H4C16 (BioGRID) [PMID 30804502]; H4C2 (BioGRID) [PMID 30804502].
RPL35 interacts with H4C3 (BioGRID) [PMID 30804502]; H4C4 (BioGRID) [PMID 30804502]; H4C5 (BioGRID) [PMID 30804502]; H4C6 (BioGRID) [PMID 30804502]; H4C8 (BioGRID) [PMID 30804502]; H4C9 (BioGRID) [PMID 30804502]; HADHB (BioGRID) [PMID 24981860]; HDAC6 (BioGRID) [PMID 35676659]; HDGF (IntAct/BioGRID) [PMID 21907836]; HERC2 (BioGRID) [PMID 29511261]; HEXIM1 (BioGRID) [PMID 29845934]; HMGB1 (IntAct/BioGRID) [PMID 29721183]; HMGB2 (BioGRID) [PMID 35271311]; HNRNPU (BioGRID) [PMID 22863883]; HP1BP3 (BioGRID) [PMID 33961781]; HSPA5 (BioGRID) [PMID 36042349]; HSPA8 (BioGRID) [PMID 32687490]; ICAM1 (BioGRID) [PMID 23463506]; IGSF8 (BioGRID) [PMID 23463506]; ILF3 (BioGRID) [PMID 35271311]; IPO5 (BioGRID) [PMID 33961781]; IPO7 (BioGRID) [PMID 33961781]; ITFG1 (BioGRID) [PMID 25437307]; ITGA4 (BioGRID) [PMID 22623428]; JUN (IntAct) [PMID 25609649].
RPL35 interacts with KCMF1 (BioGRID) [PMID 29511261]; KIF14 (BioGRID) [PMID 31586073]; KIF20A (BioGRID) [PMID 31586073]; KIF23 (BioGRID) [PMID 31586073]; KIFC1 (BioGRID) [PMID 24981860]; KLF4 (IntAct/BioGRID) [PMID 35140242]; KMT5A (IntAct/BioGRID) [PMID 24981860]; KNOP1 (BioGRID) [PMID 33961781]; KPNB1 (BioGRID) [PMID 33961781]; KRI1 (BioGRID) [PMID 33961781]; KRR1 (BioGRID) [PMID 24981860, 33961781]; KTN1 (BioGRID) [PMID 35271311]; LAMC3 (IntAct/BioGRID) [PMID 21988832]; LARP1 (BioGRID) [PMID 33961781]; LARP7 (BioGRID) [PMID 29845934, 33961781]; LGALS3 (BioGRID) [PMID 24755837]; LIN28A (IntAct/BioGRID) [PMID 24981860, 34816099]; LOXL2 (BioGRID) [PMID 31409639]; LRRC59 (BioGRID) [PMID 32788342]; LRRK2 (IntAct/BioGRID) [PMID 31046837]; LTV1 (BioGRID) [PMID 33961781]; LUZP4 (BioGRID) [PMID 25662211]; LYAR (IntAct) [PMID 17353931]; MAGEB2 (IntAct/BioGRID) [PMID 17353931, 33961781]; MAK16 (BioGRID) [PMID 33961781].
RPL35 interacts with MAP3K1 (IntAct) [PMID 14743216]; MAP3K14 (IntAct) [PMID 14743216]; MAPRE1 (BioGRID) [PMID 35271311]; MAPT (IntAct/BioGRID) [PMID 26269332, 35063084]; MAX (IntAct/BioGRID) [PMID 20195357]; MDK (BioGRID) [PMID 35271311]; MEN1 (BioGRID) [PMID 35850772]; MEPCE (BioGRID) [PMID 29845934]; METAP2 (BioGRID) [PMID 35271311]; METTL14 (IntAct/BioGRID) [PMID 29507755]; MICALL2 (BioGRID) [PMID 36307841]; MKRN1 (BioGRID) [PMID 31640799]; MOV10 (BioGRID) [PMID 33961781]; MPHOSPH10 (BioGRID) [PMID 33961781]; MRPL11 (BioGRID) [PMID 33961781]; MRPL13 (BioGRID) [PMID 33961781]; MRPL15 (BioGRID) [PMID 33961781]; MRPL16 (BioGRID) [PMID 33961781]; MRPL17 (BioGRID) [PMID 33961781]; MRPL18 (BioGRID) [PMID 33961781]; MRPL2 (BioGRID) [PMID 33961781]; MRPL20 (BioGRID) [PMID 33961781]; MRPL24 (BioGRID) [PMID 33961781]; MRPL27 (BioGRID) [PMID 33961781]; MRPL28 (BioGRID) [PMID 33961781].
RPL35 interacts with MRPL3 (BioGRID) [PMID 33961781]; MRPL30 (BioGRID) [PMID 33961781]; MRPL32 (BioGRID) [PMID 33961781]; MRPL35 (BioGRID) [PMID 33961781]; MRPL40 (BioGRID) [PMID 33961781]; MRPL41 (BioGRID) [PMID 33961781]; MRPL42 (BioGRID) [PMID 33961781]; MRPL45 (BioGRID) [PMID 33961781]; MRPL46 (BioGRID) [PMID 33961781]; MRPL47 (BioGRID) [PMID 33961781]; MRPL48 (BioGRID) [PMID 33961781]; MRPL50 (BioGRID) [PMID 33961781]; MRPL52 (BioGRID) [PMID 33961781]; MRPL55 (BioGRID) [PMID 33961781]; MRPL9 (BioGRID) [PMID 33961781]; MRPS10 (BioGRID) [PMID 24981860, 33961781]; MRPS11 (BioGRID) [PMID 33961781]; MRPS14 (BioGRID) [PMID 33961781]; MRPS18A (BioGRID) [PMID 33961781]; MRPS18B (BioGRID) [PMID 33961781]; MRPS18C (BioGRID) [PMID 33961781]; MRPS21 (BioGRID) [PMID 33961781]; MRPS23 (BioGRID) [PMID 33961781]; MRPS24 (BioGRID) [PMID 33961781]; MRPS25 (BioGRID) [PMID 33961781].
RPL35 interacts with MRPS26 (BioGRID) [PMID 33961781]; MRPS27 (BioGRID) [PMID 33961781]; MRPS30 (BioGRID) [PMID 33961781]; MRPS31 (BioGRID) [PMID 33961781]; MRPS33 (BioGRID) [PMID 33961781]; MRPS34 (BioGRID) [PMID 33961781]; MRPS35 (BioGRID) [PMID 33961781]; MRPS5 (BioGRID) [PMID 33961781]; MRPS7 (BioGRID) [PMID 24981860, 33961781]; MRPS9 (BioGRID) [PMID 33961781]; MST1R (IntAct/BioGRID) [PMID 35384245]; MSX2 (BioGRID) [PMID 35356984]; MYBBP1A (BioGRID) [PMID 33961781]; MYC (BioGRID) [PMID 29467282, 35013218, 36424410]; MYCN (BioGRID) [PMID 35013218]; NAA15 (IntAct) [PMID 15496142]; NAA40 (BioGRID) [PMID 33916271]; NAT10 (BioGRID) [PMID 33961781]; NCAPH (BioGRID) [PMID 35271311]; NCL (BioGRID) [PMID 33961781]; NEDD8 (IntAct/BioGRID) [PMID 21145461]; NEK4 (IntAct/BioGRID) [PMID 25798074]; NFX1 (BioGRID) [PMID 31059266]; NHLRC2 (BioGRID) [PMID 30397336]; NIFK (BioGRID) [PMID 33961781].
RPL35 interacts with NIN (BioGRID) [PMID 28718761]; NKRF (BioGRID) [PMID 33961781]; NLRP7 (BioGRID) [PMID 33838681]; NMNAT1 (BioGRID) [PMID 33961781]; NOC2L (BioGRID) [PMID 33961781]; NOC3L (BioGRID) [PMID 33961781]; NOC4L (BioGRID) [PMID 33961781]; NOL10 (BioGRID) [PMID 33961781]; NOP16 (BioGRID) [PMID 33961781]; NOP53 (BioGRID) [PMID 33961781]; NPM1 (IntAct/BioGRID) [PMID 25349213, 26496610]; NR2C2 (BioGRID) [PMID 30463901]; NSA2 (BioGRID) [PMID 33961781]; NUDCD2 (BioGRID) [PMID 32665550]; OASL (BioGRID) [PMID 33961781]; ONECUT1 (BIND) [PMID 14988562]; PA2G4 (IntAct) [PMID 32034140, 33479117]; PABPC1 (BioGRID) [PMID 24981860, 26344197]; PABPC4L (BioGRID) [PMID 33961781]; PAK1IP1 (BioGRID) [PMID 33961781]; PAK4 (IntAct) [PMID 29100370]; PAN2 (BioGRID) [PMID 23398456]; PARP1 (BioGRID) [PMID 24140708]; PDE4B (BioGRID) [PMID 34039624]; PDHA1 (IntAct/BioGRID) [PMID 29128334].
RPL35 interacts with PDZD8 (BioGRID) [PMID 35271311]; PHB1 (BioGRID) [PMID 27025967]; PIAS1 (BioGRID) [PMID 34537242]; PINK1 (BioGRID) [PMID 31300519]; PINX1 (IntAct) [PMID 17353931]; PLEKHA4 (BioGRID) [PMID 31091453]; PPAN (BioGRID) [PMID 33961781]; PPP1CC (BioGRID) [PMID 30344098]; PRC1 (BioGRID) [PMID 31586073]; PRKAA1 (BioGRID) [PMID 20562859]; PRKN (BioGRID) [PMID 32929329, 35256949]; PRKRA (BioGRID) [PMID 33961781]; PRPSAP1 (BioGRID) [PMID 22863883]; PSPC1 (BioGRID) [PMID 35271311]; PSTPIP1 (IntAct/BioGRID) [PMID 17353931]; PTCD3 (BioGRID) [PMID 33961781]; PTPN6 (IntAct/BioGRID) [PMID 31980649]; PUM3 (BioGRID) [PMID 33961781]; PURA (BioGRID) [PMID 33961781]; PURB (BioGRID) [PMID 33961781]; RACK1 (IntAct/BioGRID) [PMID 25901680, 29143818, 35271311]; RAD18 (BioGRID) [PMID 31076518]; RALY (BioGRID) [PMID 24981860]; RANBP6 (BioGRID) [PMID 33961781]; RARA (BioGRID) [PMID 25349213, 26496610].
RPL35 interacts with RBM17 (BioGRID) [PMID 33961781]; RBM19 (BioGRID) [PMID 33961781]; RBM34 (BioGRID) [PMID 33961781]; RBM39 (BioGRID) [PMID 28302793, 35271311]; RBM42 (BioGRID) [PMID 35271311]; RBM8A (BioGRID) [PMID 35271311]; RC3H1 (BioGRID) [PMID 30209976]; RC3H2 (BioGRID) [PMID 30209976]; RCHY1 (BioGRID) [PMID 34091597]; RECQL4 (BioGRID) [PMID 29229926]; REPIN1 (BioGRID) [PMID 24981860]; REST (BioGRID) [PMID 27976729]; REXO4 (BioGRID) [PMID 24981860]; RIN3 (BioGRID) [PMID 32552912]; RIOK1 (BioGRID) [PMID 21081503]; RIOX2 (BioGRID) [PMID 35271311]; RNF113A (BioGRID) [PMID 35819319]; RNF31 (BioGRID) [PMID 27545878]; RNF4 (BioGRID) [PMID 29180619]; RNPS1 (BioGRID) [PMID 26344197]; RPF1 (BioGRID) [PMID 33961781]; RPF2 (BioGRID) [PMID 33961781]; RPL10 (IntAct/BioGRID) [PMID 26344197, 26496610, 27184079]; RPL10A (IntAct/BioGRID) [PMID 25901680, 26344197, 29143818, 33961781]; RPL10L (IntAct/BioGRID) [PMID 22939629, 25901680, 26344197, 29143818, 33479117].
RPL35 interacts with RPL11 (IntAct/BioGRID) [PMID 22939629, 25901680, 26344197, 29143818, 33479117, 33961781 and 1 more]; RPL12 (BioGRID) [PMID 26344197]; RPL13 (IntAct/BioGRID) [PMID 25901680, 26344197, 29143818, 33479117, 33961781]; RPL13A (IntAct/BioGRID) [PMID 24981860, 25901680, 26344197, 29143818, 33479117, 33961781]; RPL14 (IntAct/BioGRID) [PMID 22939629, 25901680, 26344197, 29143818, 33479117, 33961781]; RPL15 (IntAct/BioGRID) [PMID 25901680, 26344197, 29143818, 33479117, 35271311]; RPL17 (IntAct/BioGRID) [PMID 22863883, 25901680, 26344197, 29143818, 33479117, 33961781]; RPL18 (IntAct/BioGRID) [PMID 22939629, 25901680, 26344197, 29143818, 33479117, 33961781]; RPL18A (IntAct/BioGRID) [PMID 25901680, 26344197, 29143818, 33479117]; RPL19 (IntAct/BioGRID) [PMID 25901680, 26344197, 29143818, 32034140, 33479117, 35271311]; RPL21 (IntAct/BioGRID) [PMID 25901680, 26344197, 29143818, 33479117]; RPL22 (IntAct/BioGRID) [PMID 25901680, 26344197, 29143818, 33479117]; RPL23 (IntAct/BioGRID) [PMID 25901680, 26344197, 29143818]; RPL23A (IntAct/BioGRID) [PMID 22863883, 22939629, 24981860, 25901680, 26344197, 29143818 and 3 more]; RPL24 (IntAct/BioGRID) [PMID 25901680, 26344197, 29143818, 33479117]; RPL26 (IntAct/BioGRID) [PMID 22863883, 25901680, 26344197, 29143818, 32034140, 33479117 and 1 more]; RPL26L1 (BioGRID) [PMID 24981860, 26344197, 33961781]; RPL27 (IntAct/BioGRID) [PMID 24981860, 25901680, 26344197, 29143818, 33479117]; RPL27A (IntAct/BioGRID) [PMID 22939629, 25901680, 26344197, 29143818, 33479117, 33961781]; RPL28 (IntAct/BioGRID) [PMID 25901680, 26344197, 29143818, 33479117]; RPL29 (IntAct) [PMID 25901680, 29143818, 33479117]; RPL3 (IntAct/BioGRID) [PMID 25901680, 26344197, 29143818, 33479117, 33961781]; RPL30 (IntAct/BioGRID) [PMID 22939629, 25901680, 26344197, 29143818, 33479117]; RPL31 (IntAct/BioGRID) [PMID 22939629, 24981860, 25901680, 26344197, 29143818, 33961781]; RPL32 (IntAct) [PMID 25901680, 29143818, 33479117].
RPL35 interacts with RPL34 (IntAct/BioGRID) [PMID 25901680, 26344197, 29143818, 33479117]; RPL35A (IntAct/BioGRID) [PMID 25901680, 26344197, 29143818, 33479117]; RPL36 (IntAct/BioGRID) [PMID 22939629, 24981860, 25901680, 26344197, 29143818, 33479117]; RPL36A (IntAct) [PMID 25901680, 29143818, 33479117]; RPL36AL (BioGRID) [PMID 33961781]; RPL37 (IntAct) [PMID 25901680, 29143818, 33479117]; RPL37A (IntAct/BioGRID) [PMID 25901680, 26344197, 29143818, 33479117]; RPL38 (IntAct/BioGRID) [PMID 22939629, 25901680, 26344197, 29143818, 32034140, 33479117]; RPL39 (IntAct) [PMID 25901680, 29143818, 33479117]; RPL4 (IntAct/BioGRID) [PMID 25901680, 26344197, 29143818, 33479117, 33961781, 35271311]; RPL41 (IntAct) [PMID 25901680, 29143818]; RPL5 (IntAct/BioGRID) [PMID 25901680, 26344197, 29143818, 33479117, 33961781, 35271311]; RPL6 (IntAct/BioGRID) [PMID 22939629, 24981860, 25901680, 26344197, 29143818, 33479117]; RPL7 (IntAct/BioGRID) [PMID 22939629, 24981860, 25901680, 26344197, 29143818, 33479117 and 1 more]; RPL7A (IntAct/BioGRID) [PMID 22939629, 24981860, 25901680, 26344197, 29143818, 33479117 and 1 more]; RPL7L1 (BioGRID) [PMID 24981860, 33961781]; RPL8 (IntAct/BioGRID) [PMID 25901680, 26344197, 29143818, 33479117, 33961781]; RPL9 (IntAct/BioGRID) [PMID 25901680, 26344197, 29143818, 33479117]; RPL9P7 (IntAct/BioGRID) [PMID 25901680, 26344197, 29143818, 33479117]; RPL9P8 (IntAct/BioGRID) [PMID 25901680, 26344197, 29143818, 33479117]; RPLP0 (BioGRID) [PMID 26344197, 33961781]; RPLP2 (IntAct/BioGRID) [PMID 26344197, 27184079, 33961781]; RPN1 (BioGRID) [PMID 26344197]; RPS10 (IntAct/BioGRID) [PMID 25901680, 26344197, 29143818, 33961781, 35271311]; RPS11 (IntAct/BioGRID) [PMID 22863883, 25901680, 26344197, 29143818].
RPL35 interacts with RPS12 (IntAct/BioGRID) [PMID 22863883, 26344197, 29143818, 33961781]; RPS13 (IntAct/BioGRID) [PMID 25901680, 26344197, 29143818, 33961781]; RPS14 (IntAct/BioGRID) [PMID 25901680, 26344197, 29143818, 33961781]; RPS15 (IntAct/BioGRID) [PMID 25901680, 29143818, 33961781]; RPS15A (IntAct/BioGRID) [PMID 25901680, 26344197, 29143818]; RPS16 (IntAct/BioGRID) [PMID 25901680, 26344197, 29143818, 33961781, 35271311]; RPS17 (IntAct/BioGRID) [PMID 25901680, 29143818, 33961781]; RPS18 (IntAct/BioGRID) [PMID 25901680, 26344197, 29143818, 33961781]; RPS19 (IntAct/BioGRID) [PMID 22939629, 25901680, 26344197, 29143818, 33961781]; RPS2 (IntAct/BioGRID) [PMID 25901680, 26344197, 29143818, 33961781]; RPS20 (IntAct/BioGRID) [PMID 22939629, 25901680, 26344197, 29143818, 33961781]; RPS21 (IntAct) [PMID 25901680, 29143818]; RPS23 (IntAct/BioGRID) [PMID 25901680, 26344197, 29143818]; RPS24 (IntAct/BioGRID) [PMID 22939629, 25901680, 29143818, 33961781]; RPS25 (IntAct/BioGRID) [PMID 25901680, 26344197, 29143818, 33961781]; RPS26 (IntAct/BioGRID) [PMID 25901680, 26344197, 29143818]; RPS27 (IntAct/BioGRID) [PMID 22863883, 25901680, 26344197, 29143818]; RPS27A (IntAct/BioGRID) [PMID 25901680, 26344197, 29143818]; RPS28 (IntAct/BioGRID) [PMID 25901680, 27184079, 29143818, 33961781]; RPS29 (IntAct) [PMID 25901680, 29143818]; RPS3 (IntAct/BioGRID) [PMID 25901680, 26344197, 29143818, 33961781]; RPS3A (IntAct/BioGRID) [PMID 22939629, 25901680, 26344197, 29143818, 33961781]; RPS4X (IntAct/BioGRID) [PMID 25901680, 26344197, 29143818]; RPS5 (IntAct/BioGRID) [PMID 25901680, 26344197, 29143818, 33961781]; RPS6 (IntAct/BioGRID) [PMID 25901680, 26344197, 29143818, 33961781].
RPL35 interacts with RPS7 (IntAct/BioGRID) [PMID 22939629, 25901680, 26344197, 29143818]; RPS8 (IntAct/BioGRID) [PMID 22939629, 25901680, 26344197, 29143818, 33961781]; RPS9 (IntAct/BioGRID) [PMID 25901680, 26344197, 29143818, 33961781]; RPSA (IntAct/BioGRID) [PMID 22939629, 25901680, 26344197, 29143818]; RRP12 (BioGRID) [PMID 33961781]; RRP1B (IntAct/BioGRID) [PMID 20926688, 24981860]; RRS1 (IntAct/BioGRID) [PMID 28514442, 33961781]; RSBN1 (BioGRID) [PMID 33961781]; RSL1D1 (BioGRID) [PMID 24981860, 33961781]; RSL24D1 (BioGRID) [PMID 33961781]; SAR1A (BioGRID) [PMID 35844135]; SDAD1 (BioGRID) [PMID 33961781]; SEC61A1 (BioGRID) [PMID 35271311]; SEC61B (BioGRID) [PMID 35271311]; SET (IntAct/BioGRID) [PMID 24981860]; SF3B1 (BioGRID) [PMID 33961781]; SF3B2 (BioGRID) [PMID 33961781]; SFN (BioGRID) [PMID 17361185]; SGSM3 (IntAct/BioGRID) [PMID 21900206]; SMURF1 (BioGRID) [PMID 34662580]; SND1 (BioGRID) [PMID 22863883]; SNIP1 (BioGRID) [PMID 30404004]; SNRNP70 (BioGRID) [PMID 29802200]; SP1 (IntAct/BioGRID) [PMID 35140242]; SPDL1 (BioGRID) [PMID 30258100].
RPL35 interacts with SREK1 (BioGRID) [PMID 33961781]; SRP14 (BioGRID) [PMID 24981860]; SRP19 (BioGRID) [PMID 35271311]; SRP68 (BioGRID) [PMID 35271311]; SRP72 (BioGRID) [PMID 35271311]; SRP9 (BioGRID) [PMID 35271311]; SRSF6 (BioGRID) [PMID 33961781]; SSB (BioGRID) [PMID 33961781, 35271311]; SSR1 (BioGRID) [PMID 35271311]; STAU1 (BioGRID) [PMID 30948266, 33961781]; STAU2 (BioGRID) [PMID 33961781]; SURF6 (BioGRID) [PMID 33961781]; TAF9 (IntAct) [PMID 20195357]; TARBP2 (BioGRID) [PMID 35271311]; TARDBP (BioGRID) [PMID 20020773]; TBPL1 (IntAct/BioGRID) [PMID 30021884]; TENT4B (BioGRID) [PMID 33961781]; TEX101 (IntAct/BioGRID) [PMID 30097533]; TFAM (BioGRID) [PMID 24981860]; THAP12 (BioGRID) [PMID 33961781]; TIPARP (BioGRID) [PMID 35439318]; TLX1 (IntAct/BioGRID) [PMID 35140242]; TMPO (IntAct/BioGRID) [PMID 26496610]; TOP2A (BioGRID) [PMID 35271311]; TRAF6 (IntAct) [PMID 17353931].
RPL35 interacts with TRIM25 (BioGRID) [PMID 29117863]; TRIM26 (BioGRID) [PMID 33961781]; TRIM31 (BioGRID) [PMID 34650049]; TRIM37 (BioGRID) [PMID 33194618]; TRIM67 (BioGRID) [PMID 36215168]; TRIM71 (BioGRID) [PMID 33961781]; TRIP4 (BioGRID) [PMID 27684187]; TTF1 (BioGRID) [PMID 33961781]; TUBB2B (IntAct/BioGRID) [PMID 21900206]; TXNDC16 (IntAct/BioGRID) [PMID 22119785]; U2SURP (BioGRID) [PMID 33961781]; UBA52 (IntAct/BioGRID) [PMID 25901680, 26344197, 29143818, 33479117]; UBB (BioGRID) [PMID 26344197]; UBC (BioGRID) [PMID 26344197]; UBE2A (BioGRID) [PMID 28031328]; UBE2O (BioGRID) [PMID 33961781, 36273042]; UBR5 (BioGRID) [PMID 31365120]; UFL1 (BioGRID) [PMID 32807901]; USP14 (BioGRID) [PMID 30425250]; UTP23 (BioGRID) [PMID 33961781]; VCAM1 (IntAct/BioGRID) [PMID 19738201, 22623428]; VCP (BioGRID) [PMID 35562734]; VDAC1 (IntAct/BioGRID) [PMID 29128334]; VHL (IntAct) [PMID 17353931]; VRK1 (BioGRID) [PMID 28927264].
RPL35 interacts with WDR46 (BioGRID) [PMID 24981860]; WDR74 (BioGRID) [PMID 33961781]; WWP2 (BioGRID) [PMID 31048545]; YBX1 (BioGRID) [PMID 33961781]; YBX3 (BioGRID) [PMID 33961781]; ZBTB11 (BioGRID) [PMID 33961781]; ZC3H18 (IntAct/BioGRID) [PMID 29298432]; ZC3H8 (BioGRID) [PMID 33961781]; ZC3HAV1 (BioGRID) [PMID 33961781]; ZCCHC3 (BioGRID) [PMID 33961781]; ZCRB1 (BioGRID) [PMID 33961781]; ZDHHC5 (IntAct) [PMID 31402609]; ZFP36L2 (BioGRID) [PMID 29449217]; ZNF346 (BioGRID) [PMID 33961781]; ZNF512 (BioGRID) [PMID 33961781]; ZNF574 (BioGRID) [PMID 33961781]; ZNF746 (BioGRID) [PMID 25315684]; ZNF768 (BioGRID) [PMID 33961781]; ZNF770 (BioGRID) [PMID 33961781]; ZRANB1 (BioGRID) [PMID 35944360].
RPL35 is in a complex with ACTA2 (CORUM) [PMID 12777385]; ACTG2 (CORUM) [PMID 12777385]; BRIX1 (CORUM) [PMID 12777385]; DDX21 (CORUM) [PMID 12777385]; DHX9 (CORUM) [PMID 12777385]; EBNA1BP2 (CORUM) [PMID 12777385]; EEF1A1 (CORUM) [PMID 12777385]; EEF2 (CORUM) [PMID 12777385]; FAU (CORUM) [PMID 14681386]; FBL (CORUM) [PMID 12777385]; GNL3 (CORUM) [PMID 12777385]; H1-10 (CORUM) [PMID 12777385]; H1-3 (CORUM) [PMID 12777385]; H2BC14 (CORUM) [PMID 12777385]; HNRNPA1 (CORUM) [PMID 12777385]; HNRNPM (CORUM) [PMID 12777385]; HNRNPU (CORUM) [PMID 12777385]; IGF2BP1 (CORUM) [PMID 12777385]; ILF2 (CORUM) [PMID 12777385]; ILF3 (CORUM) [PMID 12777385]; LUC7L2 (CORUM) [PMID 12777385]; LYAR (CORUM) [PMID 12777385]; MYBBP1A (CORUM) [PMID 12777385]; NAP1L1 (CORUM) [PMID 12777385]; NCL (CORUM) [PMID 12777385].
RPL35 is in a complex with NOLC1 (CORUM) [PMID 12777385]; NOP56 (CORUM) [PMID 12777385]; NOP58 (CORUM) [PMID 12777385]; NPM1 (CORUM) [PMID 12777385]; PWP1 (CORUM) [PMID 12777385]; RBM28 (CORUM) [PMID 12777385]; RNA28S5 (IntAct) [PMID 14681455, 25901680, 26684695, 30075139, 34081545, 36517592]; RNA5-8S5 (IntAct) [PMID 14681455, 25901680, 26684695, 30075139, 34081545, 36517592]; RNA5S17 (IntAct) [PMID 14681455, 25901680, 26684695, 30075139, 34081545, 36517592]; RPL10 (IntAct/CORUM) [PMID 12777385, 14681386, 14681455, 25901680, 26684695, 30075139 and 2 more]; RPL10A (IntAct/CORUM) [PMID 12777385, 14681386, 14681455, 25901680, 26684695, 30075139 and 2 more]; RPL10L (IntAct) [PMID 14681455, 25901680, 30075139]; RPL11 (IntAct/CORUM) [PMID 12777385, 14681386, 14681455, 25901680, 26684695, 30075139 and 2 more]; RPL12 (IntAct/CORUM) [PMID 12777385, 14681386, 14681455, 25901680, 26684695, 30075139 and 2 more]; RPL13 (IntAct/CORUM) [PMID 12777385, 14681386, 14681455, 25901680, 26684695, 30075139 and 2 more]; RPL13A (IntAct/CORUM) [PMID 12777385, 14681386, 14681455, 25901680, 26684695, 30075139 and 2 more]; RPL14 (IntAct/CORUM) [PMID 12777385, 14681386, 14681455, 25901680, 26684695, 30075139 and 2 more]; RPL15 (IntAct/CORUM) [PMID 12777385, 14681386, 14681455, 25901680, 26684695, 30075139 and 2 more]; RPL17 (IntAct/CORUM) [PMID 12777385, 14681386, 14681455, 25901680, 26684695, 30075139 and 2 more]; RPL18 (IntAct/CORUM) [PMID 12777385, 14681386, 14681455, 25901680, 26684695, 30075139 and 2 more]; RPL18A (IntAct/CORUM) [PMID 12777385, 14681386, 14681455, 25901680, 26684695, 30075139 and 2 more]; RPL19 (IntAct/CORUM) [PMID 12777385, 14681386, 14681455, 25901680, 26684695, 30075139 and 2 more]; RPL21 (IntAct/CORUM) [PMID 12777385, 14681386, 14681455, 25901680, 26684695, 30075139 and 2 more]; RPL22 (CORUM) [PMID 12777385, 14681386]; RPL23 (IntAct/CORUM) [PMID 12777385, 14681386, 14681455, 25901680, 26684695, 30075139 and 2 more].
RPL35 is in a complex with RPL23A (IntAct/CORUM) [PMID 12777385, 14681386, 14681455, 25901680, 26684695, 30075139 and 2 more]; RPL24 (IntAct/CORUM) [PMID 12777385, 14681386, 14681455, 25901680, 26684695, 30075139 and 2 more]; RPL26 (CORUM) [PMID 12777385, 14681386]; RPL27 (IntAct/CORUM) [PMID 12777385, 14681386, 14681455, 25901680, 26684695, 30075139 and 2 more]; RPL27A (IntAct/CORUM) [PMID 12777385, 14681386, 14681455, 25901680, 26684695, 30075139 and 2 more]; RPL28 (IntAct/CORUM) [PMID 12777385, 14681386, 14681455, 25901680, 26684695, 30075139 and 2 more]; RPL29 (IntAct/CORUM) [PMID 12777385, 14681386, 14681455, 25901680, 26684695, 30075139 and 2 more]; RPL3 (IntAct/CORUM) [PMID 12777385, 14681386, 14681455, 25901680, 30075139]; RPL30 (IntAct/CORUM) [PMID 12777385, 14681386, 14681455, 25901680, 26684695, 30075139 and 2 more]; RPL31 (IntAct/CORUM) [PMID 12777385, 14681386, 14681455, 25901680, 26684695, 30075139 and 2 more]; RPL32 (IntAct/CORUM) [PMID 12777385, 14681386, 14681455, 25901680, 26684695, 30075139 and 2 more]; RPL34 (IntAct/CORUM) [PMID 14681386, 14681455, 25901680, 26684695, 30075139, 34081545 and 1 more]; RPL35A (IntAct/CORUM) [PMID 12777385, 14681386, 14681455, 25901680, 26684695, 30075139 and 2 more]; RPL36 (IntAct/CORUM) [PMID 12777385, 14681386, 14681455, 25901680, 26684695, 30075139 and 2 more]; RPL36A (IntAct/CORUM) [PMID 12777385, 14681386, 14681455, 25901680, 26684695, 30075139 and 2 more]; RPL37 (IntAct/CORUM) [PMID 14681386, 14681455, 25901680, 26684695, 30075139, 34081545 and 1 more]; RPL37A (IntAct/CORUM) [PMID 12777385, 14681386, 14681455, 25901680, 26684695, 30075139 and 2 more]; RPL38 (IntAct/CORUM) [PMID 14681386, 14681455, 25901680, 26684695, 30075139, 34081545 and 1 more]; RPL39 (IntAct/CORUM) [PMID 12777385, 14681386, 14681455, 25901680, 26684695, 30075139 and 2 more]; RPL39L (IntAct) [PMID 14681455, 25901680, 30075139]; RPL3L (IntAct) [PMID 14681455, 25901680, 26684695, 30075139, 34081545, 36517592]; RPL4 (IntAct/CORUM) [PMID 12777385, 14681386, 14681455, 25901680, 26684695, 30075139 and 2 more]; RPL41 (IntAct/CORUM) [PMID 14681386, 14681455, 25901680, 26684695, 30075139, 34081545 and 1 more]; RPL5 (IntAct/CORUM) [PMID 12777385, 14681386, 14681455, 25901680, 26684695, 30075139 and 2 more]; RPL6 (IntAct/CORUM) [PMID 12777385, 14681386, 14681455, 25901680, 26684695, 30075139 and 2 more].
RPL35 is in a complex with RPL7 (IntAct/CORUM) [PMID 12777385, 14681386, 14681455, 25901680, 26684695, 30075139 and 2 more]; RPL7A (IntAct/CORUM) [PMID 12777385, 14681386, 14681455, 25901680, 26684695, 30075139 and 2 more]; RPL8 (IntAct/CORUM) [PMID 12777385, 14681386, 14681455, 25901680, 26684695, 30075139 and 2 more]; RPL9 (IntAct/CORUM) [PMID 12777385, 14681386, 14681455, 25901680, 26684695, 30075139 and 2 more]; RPL9P7 (IntAct/CORUM) [PMID 12777385, 14681386, 14681455, 25901680, 26684695, 30075139 and 2 more]; RPL9P8 (IntAct/CORUM) [PMID 12777385, 14681386, 14681455, 25901680, 26684695, 30075139 and 2 more]; RPLP0 (IntAct/CORUM) [PMID 12777385, 14681386, 14681455, 25901680, 26684695, 30075139 and 2 more]; RPLP1 (IntAct/CORUM) [PMID 12777385, 14681386, 14681455, 25901680, 26684695, 30075139 and 2 more]; RPLP2 (IntAct/CORUM) [PMID 12777385, 14681386, 14681455, 25901680, 26684695, 30075139 and 2 more]; RPS10 (CORUM) [PMID 14681386]; RPS11 (CORUM) [PMID 12777385, 14681386]; RPS12 (CORUM) [PMID 12777385, 14681386]; RPS13 (CORUM) [PMID 12777385, 14681386]; RPS14 (CORUM) [PMID 12777385, 14681386]; RPS15 (CORUM) [PMID 12777385, 14681386]; RPS15A (CORUM) [PMID 12777385, 14681386]; RPS16 (CORUM) [PMID 12777385, 14681386]; RPS17 (CORUM) [PMID 12777385, 14681386]; RPS18 (CORUM) [PMID 12777385, 14681386]; RPS19 (CORUM) [PMID 14681386]; RPS2 (CORUM) [PMID 12777385, 14681386]; RPS20 (CORUM) [PMID 14681386]; RPS21 (CORUM) [PMID 14681386]; RPS23 (CORUM) [PMID 12777385, 14681386]; RPS24 (CORUM) [PMID 12777385, 14681386].
RPL35 is in a complex with RPS25 (CORUM) [PMID 14681386]; RPS26 (CORUM) [PMID 14681386]; RPS27 (CORUM) [PMID 14681386]; RPS27A (CORUM) [PMID 14681386]; RPS28 (CORUM) [PMID 14681386]; RPS29 (CORUM) [PMID 12777385, 14681386]; RPS3 (CORUM) [PMID 14681386]; RPS3A (CORUM) [PMID 12777385, 14681386]; RPS4X (CORUM) [PMID 14681386]; RPS4Y1 (CORUM) [PMID 14681386]; RPS5 (CORUM) [PMID 14681386]; RPS6 (CORUM) [PMID 12777385, 14681386]; RPS7 (CORUM) [PMID 12777385, 14681386]; RPS8 (CORUM) [PMID 12777385, 14681386]; RPS9 (CORUM) [PMID 12777385, 14681386]; RPSA (CORUM) [PMID 14681386]; RSL1D1 (CORUM) [PMID 12777385]; SCYL2 (CORUM) [PMID 12777385]; SLC25A5 (CORUM) [PMID 12777385]; SNU13 (CORUM) [PMID 12777385]; SRP14 (CORUM) [PMID 12777385]; SRPK1 (CORUM) [PMID 12777385]; TCOF1 (CORUM) [PMID 12777385]; TOP1 (CORUM) [PMID 12777385]; TUBA1A (CORUM) [PMID 12777385].
RPL35 is in a complex with TUBB1 (CORUM) [PMID 12777385]; TUFM (CORUM) [PMID 12777385]; U2AF1 (CORUM) [PMID 12777385]; U2AF2 (CORUM) [PMID 12777385]; UBA52 (IntAct/CORUM) [PMID 14681386, 14681455, 25901680, 26684695, 30075139, 34081545 and 1 more]; YBX1 (CORUM) [PMID 12777385].